Organism: Drosophila melanogaster
Source: Alliance of Genome Resources curated wild-type expression

Genes expressed here (12):
- hh (hedgehog): (embryonic stage, RNA in situ) PMID:1394430; (embryonic stage, RNA in situ) PMID:1280560
- cnc (cap-n-collar): (embryonic stage, transcript expression) PMID:1911393
- Ser (Serrate): (embryonic stage, immunohistochemistry) PMID:1840519; (embryonic stage, RNA in situ) PMID:1840519
- Dfd (Deformed): (embryonic stage 16, immunohistochemistry); (embryonic stage 12, immunohistochemistry); 7 more
- psq (pipsqueak): (late embryonic stage, RNA in situ) PMID:8557044
- ds (dachsous): (embryonic stage, in situ reporter)
- ap (apterous): (embryonic stage, RNA in situ) PMID:1349545
- slp2 (sloppy paired 2): (late extended germ band stage, transcript expression) PMID:1317319; (embryonic stage 9, transcript expression) PMID:1317319; 12 more
- pnt (pointed): (embryonic stage, RNA in situ) PMID:8223245
- slp1 (sloppy paired 1): (embryonic stage 8, northern) PMID:1317319; (early extended germ band stage, northern) PMID:1317319; 12 more
- ems (empty spiracles): (embryonic stage 9, RNA in situ) PMID:1376248; (embryonic stage 10, RNA in situ) PMID:1376248; 9 more
- gt (giant): (embryonic stage, immunohistochemistry) PMID:1716553

Further genes annotated to more specific terms (23):
- al (aristaless)
- amos (absent MD neurons and olfactory sensilla)
- aop (anterior open)
- apt (apontic)
- ato (atonal)
- btd (buttonhead)
- Con (Connectin)
- disco (disconnected)
- Dll (Distal-less)
- Egfr (Epidermal growth factor receptor)
- en (engrailed)
- hth (homothorax)
- kn (knot)
- lab (labial)
- Lim1 (LIM homeobox 1)
- pb (proboscipedia)
- prd (paired)
- rst (roughest)
- sens (senseless)
- ss (spineless)
- Taldo (Transaldolase)
- tgo (tango)
- tld (tolloid)

Structure: mandibular segment
Most anterior of the gnathal segments.
Identifier: FBbt:00000012
Parent terms: is a gnathal segment
Child terms with annotated genes: embryonic mandibular segment (26); larval mandibular segment (1); adult mandibular segment (1)
